Organism: Homo sapiens
Source: Harmonizome
curated annotations of genes with biological processes

## glycyl-tRNA aminoacylation
The process of coupling glycine to glycyl-tRNA, catalyzed by glycyl-tRNA synthetase. In tRNA aminoacylation, the amino acid is first activated by linkage to AMP and then transferred to either the 2'- or the 3'-hydroxyl group of the 3'-adenosine residue of the tRNA. (Gene Ontology, GO_0006426)
Genes: GARS1

## defense response to nematode
A response to protect an organism from a directly detected or perceived external threat from a nematode or nematodes, which results in restriction of damage to the organism attacked or prevention/recovery from the infection caused by the attack. (Gene Ontology, GO_0002215)
Genes: TNFSF4

## acetylcholine catabolic process
The chemical reactions and pathways resulting in the breakdown of acetylcholine, the acetic acid ester of the organic base choline. (Gene Ontology, GO_0006581)
Genes: ACHE, BCHE, COLQ

## regulation of eosinophil migration
Any process that modulates the frequency, rate or extent of eosinophil migration. (Gene Ontology, GO_2000416)
Genes: ADAM8, CD300A

## cardiac cell fate determination
The process involved in cardiac cell fate commitment. Once determination has taken place, a cell becomes committed to differentiate down a particular pathway regardless of its environment. (Gene Ontology, GO_0060913)
Genes: ISL1, MESP1, POU5F1, SOX17

## regulation of ERK5 cascade
Genes: ALKAL1, ALKAL2

## adenine transport
The directed movement of adenine, 6-aminopurine, into, out of or within a cell, or between cells, by means of some agent such as a transporter or pore. (Gene Ontology, GO_0015853)
Genes: SLC29A1, SLC29A2, VDAC3

## neutrophil degranulation
The regulated exocytosis of secretory granules containing preformed mediators such as proteases, lipases, and inflammatory mediators by a neutrophil. (Gene Ontology, GO_0043312)
Genes: ANXA3, STXBP2, STXBP3, VAMP2, VAMP7, VAMP8

## L-histidine import across plasma membrane
Genes: SLC38A3, SLC7A1

## trachea cartilage development
The process whose specific outcome is the progression of the tracheal cartilage over time, from its formation to the mature structure. Cartilage is a connective tissue dominated by extracellular matrix containing collagen type II and large amounts of proteoglycan, particularly chondroitin sulfate. (Gene Ontology, GO_0060534)
Genes: WNT7B

## inositol catabolic process
The chemical reactions and pathways resulting in the breakdown of inositol, 1,2,3,4,5,6-cyclohexanehexol, a growth factor for animals and microorganisms. (Gene Ontology, GO_0019310)
Genes: MIOX

## metanephric renal vesicle morphogenesis
The process in which the anatomical structures of the metanephric renal vesicle are generated and organized. The renal vesicle is the primordial structure of the metanephric nephron epithelium, and is formed by the condensation of mesenchymal cells. (Gene Ontology, GO_0072283)
Genes: PAX2, PAX8, SALL1, SIX2

## brexanolone metabolic process
Genes: HSD17B10, HSD17B6

## regulation of muscle atrophy
Any process that modulates the frequency, rate or extent of muscle atrophy. (Gene Ontology, GO_0014735)
Genes: FOXO3, MYOG

## negative regulation of action potential
Any process that stops, prevents, or reduces the frequency, rate or extent of action potential creation, propagation or termination. This typically occurs via modulation of the activity or expression of voltage-gated ion channels. (Gene Ontology, GO_0045759)
Genes: BIN1, CHRNB2, SUMO1

## cytosolic small ribosomal subunit assembly
Genes: ABT1, PRKDC, XRCC5

## negative regulation of B cell differentiation
Any process that stops, prevents, or reduces the frequency, rate or extent of B cell differentiation. (Gene Ontology, GO_0045578)
Genes: CR1, ID2, INHA, INHBA, SFRP1

## terpene catabolic process
The chemical reactions and pathways resulting in the breakdown of terpenes, any of a large group of hydrocarbons made up of isoprene units. (Gene Ontology, GO_0046247)
Genes: BCO1, BCO2

## regulation of blood volume by renin-angiotensin
The process in which the renin-angiotensin system controls the rate of fluid intake and output into the blood. (Gene Ontology, GO_0002016)
Genes: ACE, AGTR1, AGXT

## metanephric distal tubule morphogenesis
The process in which the anatomical structures of a metanephric distal tubule are generated and organized. The metanephric distal tubule is a metanephric nephron tubule that begins at the macula densa and extends to the metanephric connecting tubule. (Gene Ontology, GO_0072287)
Genes: PKD1

## regulation of relaxation of smooth muscle
Genes: GRK2

## relaxation of vascular associated smooth muscle
Genes: SOD1

## regulation of amniotic stem cell differentiation
Any process that modulates the frequency, rate or extent of amniotic stem cell differentiation. (Gene Ontology, GO_2000797)
Genes: REST

## L-phenylalanine metabolic process
The chemical reactions and pathways involving L-phenylalanine, the L-enantiomer of 2-amino-3-phenylpropanoic acid, i.e. (2S)-2-amino-3-phenylpropanoic acid. (Gene Ontology, GO_0006558)
Genes: ATAT1, FAH, GSTZ1, HGD, IL4I1, QDPR

## regulation of norepinephrine secretion
Any process that modulates the frequency, rate or extent of the regulated release of norepinephrine. (Gene Ontology, GO_0014061)
Genes: ADRA2A, ADRA2B, ADRA2C, FFAR3, KCNB1, STX1A

## regulation of caveolin-mediated endocytosis
Any process that modulates the frequency, rate or extent of caveolin-mediated endocytosis. (Gene Ontology, GO_2001286)
Genes: CLN3, NEDD4L, PROM2, SRC, UNC119

## purine nucleotide import into lysosome
Genes: SLC17A9

## CD8-positive, alpha-beta T cell differentiation
The process in which a relatively unspecialized T cell acquires specialized features of a mature CD8-positive, alpha-beta T cell. (Gene Ontology, GO_0043374)
Genes: EOMES, TNFSF8, TOX

## regulation of synaptic transmission, cholinergic
Any process that modulates the frequency, rate or extent of cholinergic synaptic transmission, the process of communication from a neuron to another neuron across a synapse using the neurotransmitter acetylcholine. (Gene Ontology, GO_0032222)
Genes: ACHE, CHRNA3, NALCN

## L-serine biosynthetic process
The chemical reactions and pathways resulting in the formation of L-serine, the L-enantiomer of serine, i.e. (2S)-2-amino-3-hydroxypropanoic acid. (Gene Ontology, GO_0006564)
Genes: PSAT1, PSPH, SERINC3, SERINC5


Collection: GO Biological Process Annotations 2025
